Organism: Homo sapiens
Source: singleCellBase
Tissue: Synovium

Markers, PMID 32601335 (1):
- CD68 (CD68 molecule)

Cell type: Macrophages, Synovium
Papers: Distinct synovial tissue macrophage subsets regulate inflammation and remission in rheumatoid arthritis
